prothoracic leg sensillum
Drosophila melanogaster, FlyBase phenotype annotations (phenotypic class, or the anatomical structure affected)

Any sensillum (FBbt:00007152) that is part of some prothoracic leg (FBbt:00004663).

Identifier: FBbt:00004252
Parent terms: is a leg sensillum; is a adult prothoracic sensillum; part of prothoracic leg
Child terms with annotated genes: prothoracic leg taste bristle (2); prothoracic coxal trichoid sensillum (1); prothoracic leg mechanosensory bristle (7); prothoracic tibial bristle (5); prothoracic coxal bristle (1); sex comb tooth (14)

Genes whose perturbation gives this phenotype (4):
- klu (klumpfuss): klu<212lR51C> PMID:9272953
- sc (scute): sc<Act5C.PS> PMID:7789260
- Vang (Van Gogh): Vang<stbm-6> PMID:9463361
- y (yellow): y<vs4> PMID:9738883; y<mws1> PMID:9738883; y<mws4> PMID:9738883; 14 more

Further genes annotated to more specific terms (22):
KG01932 Gug Ir56b CycC kis skd Psc fd96Ca wg en Hcf Scr ph-p Poxn prt dachs Cdk8 5-SZ-3716 Pc kto tsh N
